# Posteriorly rotated ear

Organism: Homo sapiens
Source: Enrichr library DisGeNET
Set type: genes associated with a disease
Resource: https://www.disgenet.org

Genes (113):
- ADAMTS18 (ADAM metallopeptidase with thrombospondin type 1 motif 18)
- ALG9 (ALG9 alpha-1,2-mannosyltransferase)
- AMER1 (APC membrane recruitment protein 1)
- AP3B1 (adaptor related protein complex 3 subunit beta 1)
- ARID1B (AT-rich interaction domain 1B)
- ASCL1 (achaete-scute family bHLH transcription factor 1)
- ASXL1 (ASXL transcriptional regulator 1)
- ASXL2 (ASXL transcriptional regulator 2)
- ATRX (ATRX chromatin remodeler)
- BCOR (BCL6 corepressor)
- BDNF (brain derived neurotrophic factor)
- BRAF (B-Raf proto-oncogene, serine/threonine kinase)
- BUB1B (BUB1 mitotic checkpoint serine/threonine kinase B)
- CBL (Cbl proto-oncogene)
- CD96 (CD96 molecule)
- CDC45 (cell division cycle 45)
- CDC6 (cell division cycle 6)
- CDK13 (cyclin dependent kinase 13)
- CDT1 (chromatin licensing and DNA replication factor 1)
- CHST14 (carbohydrate sulfotransferase 14)
- CPLANE1 (ciliogenesis and planar polarity effector complex subunit 1)
- CPT2 (carnitine palmitoyltransferase 2)
- DHCR7 (7-dehydrocholesterol reductase)
- DIS3L2 (DIS3 like 3'-5' exoribonuclease 2)
- DOK7 (docking protein 7)
- DVL1 (dishevelled segment polarity protein 1)
- EBF3 (EBF transcription factor 3)
- ECE1 (endothelin converting enzyme 1)
- EDN3 (endothelin 3)
- ESCO2 (establishment of sister chromatid cohesion N-acetyltransferase 2)
- FAM20C (FAM20C golgi associated secretory pathway kinase)
- FBN1 (fibrillin 1)
- FGFR1 (fibroblast growth factor receptor 1)
- FHL1 (four and a half LIM domains 1)
- FLNA (filamin A)
- FRMD4A (FERM domain containing 4A)
- GDNF (glial cell derived neurotrophic factor)
- GMNN (geminin DNA replication inhibitor)
- GNAI3 (G protein subunit alpha i3)
- GPC6 (glypican 6)
- GPX4 (glutathione peroxidase 4)
- HERC1 (HECT and RLD domain containing E3 ubiquitin protein ligase family member 1)
- HRAS (HRas proto-oncogene, GTPase)
- HSPG2 (heparan sulfate proteoglycan 2)
- ITCH (itchy E3 ubiquitin protein ligase)
- KAT6A (lysine acetyltransferase 6A)
- KAT6B (lysine acetyltransferase 6B)
- KCNH1 (potassium voltage-gated channel subfamily H member 1)
- KDM6A (lysine demethylase 6A)
- KMT2D (lysine methyltransferase 2D)
- KRAS (KRas proto-oncogene, GTPase)
- LRP2 (LDL receptor related protein 2)
- MAP3K7 (mitogen-activated protein kinase kinase kinase 7)
- MAPRE2 (microtubule associated protein RP/EB family member 2)
- MGAT2 (alpha-1,6-mannosyl-glycoprotein 2-beta-N-acetylglucosaminyltransferase)
- MITF (melanocyte inducing transcription factor)
- MRPS22 (mitochondrial ribosomal protein S22)
- MUSK (muscle associated receptor tyrosine kinase)
- MVK (mevalonate kinase)
- MYCN (MYCN proto-oncogene, bHLH transcription factor)
- MYOD1 (myogenic differentiation 1)
- NF1 (neurofibromin 1)
- NOTCH3 (notch receptor 3)
- NSDHL (NAD(P) dependent 3-beta-hydroxysteroid dehydrogenase NSDHL)
- OFD1 (OFD1 centriole and centriolar satellite protein)
- ORC1 (origin recognition complex subunit 1)
- ORC4 (origin recognition complex subunit 4)
- ORC6 (origin recognition complex subunit 6)
- PEX1 (peroxisomal biogenesis factor 1)
- PEX26 (peroxisomal biogenesis factor 26)
- PEX3 (peroxisomal biogenesis factor 3)
- PHOX2B (paired like homeobox 2B)
- PIEZO2 (piezo type mechanosensitive ion channel component 2)
- PIGN (phosphatidylinositol glycan anchor biosynthesis class N)
- PIGV (phosphatidylinositol glycan anchor biosynthesis class V)
- PLCB4 (phospholipase C beta 4)
- POGZ (pogo transposable element derived with ZNF domain)
- PPM1D (protein phosphatase, Mg2+/Mn2+ dependent 1D)
- PPP1CB (protein phosphatase 1 catalytic subunit beta)
- PTPN11 (protein tyrosine phosphatase non-receptor type 11)
- PYCR1 (pyrroline-5-carboxylate reductase 1)
- QARS
- RAB3GAP2 (RAB3 GTPase activating non-catalytic protein subunit 2)
- RAPSN (receptor associated protein of the synapse)
- RBM10 (RNA binding motif protein 10)
- RERE (arginine-glutamic acid dipeptide repeats)
- RET (ret proto-oncogene)
- RNU4ATAC (RNA, U4atac small nuclear)
- ROR2 (ROR family WNT receptor 2)
- RPS28 (ribosomal protein S28)
- SF3B4 (splicing factor 3b subunit 4)
- SHOC2 (SHOC2 leucine rich repeat scaffold protein)
- SKI (SKI proto-oncogene)
- SMG9 (SMG9 nonsense mediated mRNA decay factor)
- SMOC1 (SPARC related modular calcium binding 1)
- SNRPB (small nuclear ribonucleoprotein polypeptides B and B1)
- SOX11 (SRY-box transcription factor 11)
- SOX5 (SRY-box transcription factor 5)
- SPECC1L (sperm antigen with calponin homology and coiled-coil domains 1 like)
- SRCAP (Snf2 related CREBBP activator protein)
- TAPT1 (transmembrane anterior posterior transformation 1)
- TBCE (tubulin folding cofactor E)
- TBL1XR1 (TBL1X/Y related 1)
- TCTN3 (tectonic family member 3)
- TFAP2A (transcription factor AP-2 alpha)
- TMEM165 (transmembrane protein 165)
- TMEM237 (transmembrane protein 237)
- TUBB (tubulin beta class I)
- UNC80 (unc-80 subunit of NALCN channel complex)
- USP9X (ubiquitin specific peptidase 9 X-linked)
- WAC (WW domain containing adaptor with coiled-coil)
- WNT5A (Wnt family member 5A)
- XYLT2 (xylosyltransferase 2)
